Compounds and their targets, Probes & Drugs
Organism: Homo sapiens
Each line gives the genes, then the name.

PGK1 (biochemical pActivity 4.03); PGK2 (biochemical pActivity 4.03) -> PD040400
PGK1 (biochemical pActivity 4.68) -> Z57346765
PGR (activator, agonist; drug target); AR (agonist); NR3C1 (agonist) -> SEGESTERONE ACETATE
PGR (agonist) -> DEMEGESTONE
PGR (agonist); ALB (binding agent); AR (partial agonist) -> NORELGESTROMIN
PGR (agonist); AR (antagonist) -> DIENOGEST
PGR (agonist); SRD5A1 (inhibitor); AR (agonist) -> NORGESTREL
PGR (agonist; biochemical pActivity 8.5) -> ORG2058
PGR (agonist; biochemical pActivity 9.3; cellular pActivity 9.56) -> TANAPROGET
PGR (agonist; drug target) -> TRIMEGESTONE
PGR (agonist; drug target) -> NOMEGESTROL
PGR (antagonist, modulator; drug target) -> Vilaprisan
PGR (antagonist; biochemical pActivity 6.24) -> APR19
PGR (biochemical pActivity 5.06); ESR1 (biochemical pActivity 5.31); NOD2 (other; drug target) -> MIFAMURTIDE
PGR (biochemical pActivity 5.28); OPRK1 (biochemical pActivity 5.82); MAOA (biochemical pActivity 6.52) -> LYNESTRENOL
PGR (biochemical pActivity 5.49); AR (cellular pActivity 7.56) -> PD180487
PGR (biochemical pActivity 5.74); NR3C1 (biochemical pActivity 8.79; cellular pActivity 7.06) -> BMS-791826
PGR (biochemical pActivity 5.75); AR (biochemical pActivity 5.91); NR3C1 (biochemical pActivity 7.71; cellular pActivity 7.85) -> AL-43
PGR (biochemical pActivity 5.75); NR3C1 (biochemical pActivity 8.1); NR3C2 (biochemical pActivity 6.6) -> PD085351
PGR (biochemical pActivity 5.82); NR3C1 (biochemical pActivity 8.71; cellular pActivity 6.85) -> PD081261
PGR (biochemical pActivity 6.0); AR (biochemical pActivity 7.58; cellular pActivity 7.5) -> RU-58841
PGR (biochemical pActivity 6.02); NR3C1 (biochemical pActivity 8.3); NR3C2 (biochemical pActivity 6.24) -> PD081372
PGR (biochemical pActivity 6.12); AR (modulator; biochemical pActivity 8.15; cellular pActivity 10.0) -> Vosilasarm
PGR (biochemical pActivity 6.16); AR (biochemical pActivity 9.15; cellular pActivity 9.23) -> PD128684
PGR (biochemical pActivity 6.19); NR3C2 (biochemical pActivity 6.51); NR3C1 (biochemical pActivity 7.82) -> PD083694
PGR (biochemical pActivity 6.47); NR3C1 (biochemical pActivity 8.52); NR3C2 (biochemical pActivity 6.06) -> PD084581
PGR (biochemical pActivity 6.49); NR3C1 (biochemical pActivity 7.68); NR3C2 (biochemical pActivity 6.37) -> PD084260
PGR (biochemical pActivity 6.49; cellular pActivity 7.08) -> PD182722
PGR (biochemical pActivity 6.7); NR3C1 (biochemical pActivity 8.55; cellular pActivity 7.78) -> PD089524
PGR (biochemical pActivity 6.88; cellular pActivity 6.11) -> PD180098
PGR (biochemical pActivity 6.8; cellular pActivity 7.05) -> PD119299
PGR (biochemical pActivity 7.1); AR (agonist; biochemical pActivity 8.4) -> GSK-2881078
PGR (biochemical pActivity 7.32); NR3C2 (biochemical pActivity 7.01); NR3C1 (biochemical pActivity 8.4) -> PD081723
PGR (biochemical pActivity 7.51); AR (biochemical pActivity 5.54); NR3C1 (biochemical pActivity 9.0; cellular pActivity 7.83) -> PD091382
PGR (biochemical pActivity 8.8) -> progesterone
PGR (cellular pActivity 4.7) -> PD181502
PGR (cellular pActivity 4.89) -> PD179517
PGR (cellular pActivity 4.94) -> PD217819
PGR (cellular pActivity 5.5); NR3C1 (biochemical pActivity 6.56; cellular pActivity 7.0) -> GSK-1564023A
PGR (cellular pActivity 5.55) -> N-(4-Phenoxyphenyl)benzamide
